Organism: Homo sapiens
Source: miEAA, NPInter mature

microRNAs (1):
- hsa-miR-16-1-3p

microRNA set: TIGD3
